Organism: Danio rerio
Source: FishEnrichr library Phenotype GeneRIF
Set type: genes linked to the term through PubMed papers that mention both

Genes (13):
- cdh1 (cadherin 1, type 1, E-cadherin (epithelial))
- celf1 (cugbp, Elav-like family member 1)
- dhx16 (DEAH-box helicase 16)
- efemp2a (EGF-like fibulin extracellular matrix protein 2a)
- gna12a (G protein subunit alpha 12a)
- gna13a (G protein subunit alpha 13a)
- lbx2 (ladybird homeobox 2)
- ror2 (receptor tyrosine kinase-like orphan receptor 2)
- stat3 (signal transducer and activator of transcription 3 (acute-phase response factor))
- vangl2 (VANGL planar cell polarity protein 2)
- wnt11 (wingless-type MMTV integration site family, member 11)
- wnt8a (wingless-type MMTV integration site family, member 8a)
- zbtb4 (zinc finger and BTB domain containing 4)

Set: cell migration involved in gastrulation
